morphogenetic
Homo sapiens, Harmonizome dataset GeneRIF Biological Term Annotations

Set type: biological term
Association: gene-biological term associations from literature-supported statements describing functions of genes
Measurement: association by literature curation

Genes (141):
- A2M (alpha-2-macroglobulin)
- ACVR1B (activin A receptor type 1B)
- ACVRL1 (activin A receptor like type 1)
- AMH (anti-Mullerian hormone)
- ANGPT1 (angiopoietin 1)
- APOA1 (apolipoprotein A1)
- APP (amyloid beta precursor protein)
- BCAR1 (BCAR1 scaffold protein, Cas family member)
- BMP1 (bone morphogenetic protein 1)
- BMP10 (bone morphogenetic protein 10)
- BMP15 (bone morphogenetic protein 15)
- BMP2 (bone morphogenetic protein 2)
- BMP3 (bone morphogenetic protein 3)
- BMP4 (bone morphogenetic protein 4)
- BMP5 (bone morphogenetic protein 5)
- BMP6 (bone morphogenetic protein 6)
- BMP7 (bone morphogenetic protein 7)
- BMP8B (bone morphogenetic protein 8b)
- BMPER (BMP binding endothelial regulator)
- BMPR1A (bone morphogenetic protein receptor type 1A)
- BMPR1B (bone morphogenetic protein receptor type 1B)
- BMPR2 (bone morphogenetic protein receptor type 2)
- CD274 (CD274 molecule)
- CDH1 (cadherin 1)
- CDKN1A (cyclin dependent kinase inhibitor 1A)
- CDKN1B (cyclin dependent kinase inhibitor 1B)
- CEACAM1 (CEA cell adhesion molecule 1)
- CHRD (chordin)
- CLASP2 (cytoplasmic linker associated protein 2)
- CLIC4 (CLIC family member 4)
- CNN3 (calponin 3)
- COL7A1 (collagen type VII alpha 1 chain)
- CTBP1 (C-terminal binding protein 1)
- DMP1 (dentin matrix acidic phosphoprotein 1)
- DSCAM (DS cell adhesion molecule)
- EDNRA (endothelin receptor type A)
- EDNRB (endothelin receptor type B)
- ENG (endoglin)
- FETUB (fetuin B)
- FGF2 (fibroblast growth factor 2)
- FGF23 (fibroblast growth factor 23)
- FGF9 (fibroblast growth factor 9)
- FRMD3 (FERM domain containing 3)
- FSHR (follicle stimulating hormone receptor)
- FST (follistatin)
- FURIN (furin, paired basic amino acid cleaving enzyme)
- FZD1 (frizzled class receptor 1)
- GATA4 (GATA binding protein 4)
- GATA6 (GATA binding protein 6)
- GDF11 (growth differentiation factor 11)
- GDF2 (growth differentiation factor 2)
- GDF3 (growth differentiation factor 3)
- GDF5 (growth differentiation factor 5)
- GDF7 (growth differentiation factor 7)
- GDF9 (growth differentiation factor 9)
- GPNMB (glycoprotein nmb)
- GREM1 (gremlin 1, DAN family BMP antagonist)
- GREM2 (gremlin 2, DAN family BMP antagonist)
- HABP2 (hyaluronan binding protein 2)
- HAMP (hepcidin antimicrobial peptide)
- HGF (hepatocyte growth factor)
- HGS (hepatocyte growth factor-regulated tyrosine kinase substrate)
- HIF1A (hypoxia inducible factor 1 subunit alpha)
- HJV (hemojuvelin BMP co-receptor)
- HSPB8 (heat shock protein family B (small) member 8)
- IBSP (integrin binding sialoprotein)
- ID1 (inhibitor of DNA binding 1)
- IGFBP3 (insulin like growth factor binding protein 3)
- IHH (Indian hedgehog signaling molecule)
- IL1B (interleukin 1 beta)
- INHBA (inhibin subunit beta A)
- INHBB (inhibin subunit beta B)
- ITGAV (integrin subunit alpha V)
- ITGB1 (integrin subunit beta 1)
- ITGB3 (integrin subunit beta 3)
- KITLG (KIT ligand)
- KL (klotho)
- KLF4 (KLF transcription factor 4)
- LGALS9 (galectin 9)
- LIN28A (lin-28 RNA binding posttranscriptional regulator A)
- LMX1A (LIM homeobox transcription factor 1 alpha)
- MAP2K1 (mitogen-activated protein kinase kinase 1)
- MAP2K2 (mitogen-activated protein kinase kinase 2)
- MAPK1 (mitogen-activated protein kinase 1)
- MAPK14 (mitogen-activated protein kinase 14)
- MAPK3 (mitogen-activated protein kinase 3)
- MED19 (mediator complex subunit 19)
- MGP (matrix Gla protein)
- MIR143 (microRNA 143)
- MIR145 (microRNA 145)
- MIR155 (microRNA 155)
- MIR21 (microRNA 21)
- MIR302A (microRNA 302a)
- MMP10 (matrix metallopeptidase 10)
- MMP2 (matrix metallopeptidase 2)
- MSTN (myostatin)
- NF1 (neurofibromin 1)
- NOG (noggin)
- NRAS (NRAS proto-oncogene, GTPase)
- PAK1 (p21 (RAC1) activated kinase 1)
- PAX6 (paired box 6)
- PCOLCE (procollagen C-endopeptidase enhancer)
- PDCD1LG2 (programmed cell death 1 ligand 2)
- PDLIM7 (PDZ and LIM domain 7)
- PIK3CG (phosphatidylinositol-4,5-bisphosphate 3-kinase catalytic subunit gamma)
- PMEL (premelanosome protein)
- PRKCA (protein kinase C alpha)
- PTEN (phosphatase and tensin homolog)
- PTGS2 (prostaglandin-endoperoxide synthase 2)
- PTK2 (protein tyrosine kinase 2)
- PTPN11 (protein tyrosine phosphatase non-receptor type 11)
- RUNX2 (RUNX family transcription factor 2)
- S100A4 (S100 calcium binding protein A4)
- S100P (S100 calcium binding protein P)
- SLC6A1 (solute carrier family 6 member 1)
- SMAD1 (SMAD family member 1)
- SMAD3 (SMAD family member 3)
- SMAD4 (SMAD family member 4)
- SMAD5 (SMAD family member 5)
- SMAD6 (SMAD family member 6)
- SMAD7 (SMAD family member 7)
- SMURF1 (SMAD specific E3 ubiquitin protein ligase 1)
- SNAI1 (snail family transcriptional repressor 1)
- SOST (sclerostin)
- SOSTDC1 (sclerostin domain containing 1)
- SPECC1L (sperm antigen with calponin homology and coiled-coil domains 1 like)
- SPP1 (secreted phosphoprotein 1)
- STK11 (serine/threonine kinase 11)
- TBX5 (T-box transcription factor 5)
- TGFB1 (transforming growth factor beta 1)
- TGFB3 (transforming growth factor beta 3)
- TLL1 (tolloid like 1)
- TNF (tumor necrosis factor)
- TNFRSF11B (TNF receptor superfamily member 11b)
- TP53 (tumor protein p53)
- UBE2I (ubiquitin conjugating enzyme E2 I)
- USF2 (upstream transcription factor 2, c-fos interacting)
- VEGFA (vascular endothelial growth factor A)
- WNT4 (Wnt family member 4)
- ZEB1 (zinc finger E-box binding homeobox 1)
- ZEB2 (zinc finger E-box binding homeobox 2)
